# TG(15:0/20:1(11Z)/20:3n6)

Organism: Homo sapiens
Source: Harmonizome dataset HMDB Metabolites of Enzymes
Set type: metabolite
Association: protein-metabolite associations by manual literature curation
Measurement: association by literature curation

Genes (34):
APOA1, APOA4, APOA5, APOB, APOC3, APOE, CD36, CEL, CES1, CETP, CPT1A, CPT1B, CPT2, DGAT1, DGAT2, LIPA, LIPC, LIPE, LIPF, LIPG, LPL, MGLL, MOGAT1, MOGAT2, MOGAT3,
MTTP, P4HB, PLB1, PNLIP, PNLIPRP1, PNLIPRP2, PNPLA3, PNPLA4, SLC27A1

Link: http://www.hmdb.ca/metabolites/HMDB43296
